# organelle envelope

Organism: Homo sapiens
Source: Harmonizome dataset GO Cellular Component Annotations 2015
Set type: cellular component

A double membrane structure enclosing an organelle, including two lipid bilayers and the region between them. In some cases, an organelle envelope may have more than two membranes. (Gene Ontology, GO_0031967)

Genes (140):
- AAAS (aladin WD repeat nucleoporin)
- ABCB6 (ATP binding cassette subfamily B member 6 (LAN blood group))
- ABCB8 (ATP binding cassette subfamily B member 8)
- ABCF1 (ATP binding cassette subfamily F member 1)
- ABCF2 (ATP binding cassette subfamily F member 2)
- ADAP2 (ArfGAP with dual PH domains 2)
- AGPAT3 (1-acylglycerol-3-phosphate O-acyltransferase 3)
- AGPAT5 (1-acylglycerol-3-phosphate O-acyltransferase 5)
- AKAP6 (A-kinase anchoring protein 6)
- ALOX5 (arachidonate 5-lipoxygenase)
- ALOX5AP (arachidonate 5-lipoxygenase activating protein)
- ANXA11 (annexin A11)
- ANXA7 (annexin A7)
- APOE (apolipoprotein E)
- ATF6 (activating transcription factor 6)
- ATRAID (all-trans retinoic acid induced differentiation factor)
- BAX (BCL2 associated X, apoptosis regulator)
- BNIP1 (BCL2 interacting protein 1)
- BNIP2 (BCL2 interacting protein 2)
- BNIP3 (BCL2 interacting protein 3)
- BNIP3L (BCL2 interacting protein 3 like)
- CBX3 (chromobox 3)
- CBX5 (chromobox 5)
- CENPF (centromere protein F)
- CIDEA (cell death inducing DFFA like effector a)
- CLGN (calmegin)
- CLIC1 (CLIC family member 1)
- CNEP1R1 (CTD nuclear envelope phosphatase 1 regulatory subunit 1)
- CTDNEP1 (CTD nuclear envelope phosphatase 1)
- DHRS2 (dehydrogenase/reductase 2)
- DNASE1 (deoxyribonuclease 1)
- DST (dystonin)
- EMD (emerin)
- FAF1 (Fas associated factor 1)
- FANCL (FA complementation group L)
- GHDC (GH3 domain containing)
- GMCL1 (germ cell-less 1, spermatogenesis associated)
- GNAZ (G protein subunit alpha z)
- GPER1 (G protein-coupled estrogen receptor 1)
- HADHB (hydroxyacyl-CoA dehydrogenase trifunctional multienzyme complex subunit beta)
- HAX1 (HCLS1 associated protein X-1)
- HSD17B8 (hydroxysteroid 17-beta dehydrogenase 8)
- HTATIP2 (HIV-1 Tat interactive protein 2)
- IRAG2 (inositol 1,4,5-triphosphate receptor associated 2)
- KCNH2 (potassium voltage-gated channel subfamily H member 2)
- KCNJ11 (potassium inwardly rectifying channel subfamily J member 11)
- KPNB1 (karyopherin subunit beta 1)
- LBR (lamin B receptor)
- LMNA (lamin A/C)
- LMNB1 (lamin B1)
- LMNTD1 (lamin tail domain containing 1)
- LPIN1 (lipin 1)
- LRRC59 (leucine rich repeat containing 59)
- LTC4S (leukotriene C4 synthase)
- MAOB (monoamine oxidase B)
- MAPK3 (mitogen-activated protein kinase 3)
- MGST2 (microsomal glutathione S-transferase 2)
- MGST3 (microsomal glutathione S-transferase 3)
- MLIP (muscular LMNA interacting protein)
- MNS1 (meiosis specific nuclear structural 1)
- MTA1 (metastasis associated 1)
- MTMR6 (myotubularin related protein 6)
- MTMR8 (myotubularin related protein 8)
- MYOF (myoferlin)
- NDEL1 (nudE neurodevelopment protein 1 like 1)
- NELL1 (neural EGFL like 1)
- NPC1 (NPC intracellular cholesterol transporter 1)
- NRM (nurim)
- NSMF (NMDA receptor synaptonuclear signaling and neuronal migration factor)
- NUCB2 (nucleobindin 2)
- NUP107 (nucleoporin 107)
- NUP133 (nucleoporin 133)
- NUP155 (nucleoporin 155)
- NUP160 (nucleoporin 160)
- NUP188 (nucleoporin 188)
- NUP205 (nucleoporin 205)
- NUP210 (nucleoporin 210)
- NUP35 (nucleoporin 35)
- NUP37 (nucleoporin 37)
- NUP43 (nucleoporin 43)
- NUP54 (nucleoporin 54)
- NUP58 (nucleoporin 58)
- NUP62 (nucleoporin 62)
- NUP85 (nucleoporin 85)
- NUP93 (nucleoporin 93)
- NUP98 (nucleoporin 98 and 96 precursor)
- OIT3 (oncoprotein induced transcript 3)
- PAFAH1B1 (platelet activating factor acetylhydrolase 1b regulatory subunit 1)
- PARP1 (poly(ADP-ribose) polymerase 1)
- PARP16 (poly(ADP-ribose) polymerase family member 16)
- PLA2G4C (phospholipase A2 group IVC)
- PLPP7 (phospholipid phosphatase 7 (inactive))
- POLA1 (DNA polymerase alpha 1, catalytic subunit)
- POLR2M (RNA polymerase II subunit M)
- POM121 (POM121 transmembrane nucleoporin)
- PRKCZ (protein kinase C zeta)
- PTGER3 (prostaglandin E receptor 3)
- RAC2 (Rac family small GTPase 2)
- RAE1 (ribonucleic acid export 1)
- RANBP1 (RAN binding protein 1)
- RNF180 (ring finger protein 180)
- RNF43 (ring finger protein 43)
- ROGDI (rogdi atypical leucine zipper)
- RRM1 (ribonucleotide reductase catalytic subunit M1)
- RTCB (RNA 2',3'-cyclic phosphate and 5'-OH ligase)
- RTN4 (reticulon 4)
- S100A6 (S100 calcium binding protein A6)
- SCGB1A1 (secretoglobin family 1A member 1)
- SDHD (succinate dehydrogenase complex subunit D)
- SEC13 (SEC13 homolog, nuclear pore and COPII component)
- SEH1L (SEH1 like nucleoporin)
- SIGMAR1 (sigma receptor chaperone 1)
- SIRT1 (sirtuin 1)
- SLC2A9 (solute carrier family 2 member 9)
- SLC67A1 (solute carrier family 67 member 1)
- SP140 (SP140 nuclear body protein)
- SPAG4 (sperm associated antigen 4)
- SREBF1 (sterol regulatory element binding transcription factor 1)
- SUN1 (Sad1 and UNC84 domain containing 1)
- SUN2 (Sad1 and UNC84 domain containing 2)
- SUN3 (Sad1 and UNC84 domain containing 3)
- SUN5 (Sad1 and UNC84 domain containing 5)
- SYNE1 (spectrin repeat containing nuclear envelope protein 1)
- SYNE2 (spectrin repeat containing nuclear envelope protein 2)
- SYNE3 (spectrin repeat containing nuclear envelope family member 3)
- TERF2IP (TERF2 interacting protein)
- TMPO (thymopoietin)
- TNKS2 (tankyrase 2)
- TNMD (tenomodulin)
- TOR1A (torsin family 1 member A)
- TOR1B (torsin family 1 member B)
- TPR (translocated promoter region, nuclear basket protein)
- TREX1 (three prime repair exonuclease 1)
- TRPC7 (transient receptor potential cation channel subfamily C member 7)
- TYRO3 (TYRO3 protein tyrosine kinase)
- UACA (uveal autoantigen with coiled-coil domains and ankyrin repeats)
- UBXN4 (UBX domain protein 4)
- WDFY3 (WD repeat and FYVE domain containing 3)
- XPO1 (exportin 1)
- ZFTRAF1 (zinc finger TRAF-type and ring finger containing 1)

Link: http://amigo.geneontology.org/amigo/term/GO:0031967
